Organism: Homo sapiens
Source: ChEA3 tissue library, lung
Content: genes co-expressed with the factor in samples of this tissue

Co-expressed genes (300):
CHRNB4, DCAF12L1, TMEM183AP1, EXD1, TVP23A, HMGB3P10, HELT, AP002530.2, SLC22A9, OR2H5P, MTND4P6, PROX2, SPIN2A, HSPD1P7, RPL21P104, RP11-82H13.2, CEP170P1, SMARCE1P2, CTD-2367A17.1, MSI2, KCNV1, KRT28, HMGN1P13, MYO3B, ZNF519P4,
RP3-522P13.1, PIRT, LHCGR, EIF2S2P5, TUBB2B, RP11-26H16.1, RP13-585F24.1, ZNF382, CCDC163, MEX3B, TATDN3, PIGL, RPL12P2, GAPDHP47, LRIT3, VCX, ZNF285BP, PCDH19, RP11-507E23.1, RP11-197B12.1, SIGLEC15, AMY2A, FRG1KP, DNAJC19P9, HSPD1P2,
KATNAL1, DLX5, XKR5, POU2AF3, HSPD1P1, LRRC49, RGS21, DBIP2, AC017104.4, SERBP1P5, FOXI1, ACTG1P22, AL022345.10, RP1-101K10.4, AK4P5, ANKUB1, RP11-38J22.2, ZMYND8, CTC-454I21.3, RP11-69M1.4, UTS2R, ZNF252P, FRMD8, RP4-612B18.3, HOXD13,
COL2A1, DDX41, AL022345.7, TFAP2B, MREGP1, GPR75-ASB3, KRTAP5-4, SLC25A18P1, ACTMAP, RP11-481A20.4, AC073143.1, NOS1, NDUFAF5, KCTD19, TRIM73, FRMD1, H3-3A, CENPL, AC117947.1, RP4-597N16.1, RPL30P11, RP11-248J23.5, PLA2G4D, MRPL14, VN1R90P,
COX18, FRRS1L, AP002414.1, ZKSCAN8P2, ATMIN, ADIPOQ, ZNF99, COX7C, FOXD4L5, FAM111B, SUCLG1, MBOAT2, CDH22, AP001331.1, RAB29, RPS15AP36, ZCCHC12, TMEM78, RP11-346I3.2, TCF23, HRH4, RP11-447H19.2, ZNF713, PHB1P6, RP11-1021O19.2,
TPK1, DCAF4L1, C22orf31, PCDH11Y, ANKLE1, CFAP68, RP11-66N11.6, Z97634.3, CERS5, HRH1, FOXD4L6, SCN4A, POLR2I, SPMIP10, TMEM80, SLC52A1, MSX2, CIRSR, CA5A, CPSF3, SEC31B, LIPG, TMEM266, SPATA31C1, PPHLN1,
POU4F3, OR2AJ1, RP11-488L18.6, RAB5A, RP11-490D19.11, ZNF208, FOXD4L1, KLHL20, UBXN2A, LRRC57, TMEM130, FDPSP8, UGT8, RP11-118F2.2, OR2H2, SLC25A34, TMEFF2, DDB2, ZNF788P, CASP16P, ZNF843, SRSF12, FLG2, RP11-597G23.1, ZNF850,
EIF4E, AC073551.1, KIAA2012, SCN11A, HUNK, CA6, MED15P9, RP11-296L22.7, RP11-480I12.9, C9orf85, ZNF765, RP11-734C14.2, MRLN, CFL1P8, CHRNA7, TPTE2P2, CFAP92, DERA, RP11-646I6.3, OR5M6P, OLA1P3, RPL12P30, GBX1, HMGN5, VHLL,
MAGI2, ST8SIA2, PHB1P5, YWHAQP5, MTARC1, XKR4, ZNF793, OPRD1, RP11-819M15.2, ACSM2B, RNFT2, ARSG, NANOG, AC090286.2, FGF13, LCN15, SRRM5, TOGARAM2, CNKSR3, MTCO1P22, MSTN, ZNF90P2, LRP1B, RP11-2I17.1, FOXD4L4,
LRTM3, RP4-583P15.15, RILPL2, ZNF519, GS1-304P7.1, MTO1, SLC6A20, MGAT4C, GALR1, LRRC8E, CCDC27, COL19A1, DRAXIN, LRRC36, SLC26A8, PITX2, LLPH, FAM186A, RP5-1000K24.2, TSSC2, ZNF275, A1BG, MASP2, FTLP3, ZNF273,
SPP2, CDC20B, RP11-267J23.1, SEPTIN14, GVQW1, ZFP14, FAM221A, PIGP, PBOV1, MESD, ZBTB3, GYG2P1, ADCY10, FMO1, ZKSCAN3, PCDHGA6, TCTN1, ZNF785, DNAJC24, ZNF90P1, KCNK6, ZNF506, PPP5D1P, EYS, ENPP6,
SLC19A4P, ZNF426, WDR17, TCP10L3, AC009336.19, HAMP, MCF2L2, LINC02898, RP11-809N15.3, AP4S1, RP11-288G3.3, HINFP, FGGY, GRM2, LRRTM4, OPA3, RP11-565J7.1, IGHVII-30-43, RP11-74M13.4, RP11-307A17.2, TYRO3, SLC13A5, GTF2IRD1P1, GGT7, GPR62

Transcription factor: RORB (RAR related orphan receptor B)
